Organism: Homo sapiens
Source: Harmonizome dataset DisGeNET Gene-Disease Associations
Set type: disease
Association: gene-disease associations curated from genetic association studies
Measurement: genetic association by data aggregation from genome-wide association and other genetic association studies

Genes (380):
HLA-DMB SNRNP70 IFNA17 HLA-DRA SPATA2 RAB23 TLR4 ITGAX IL6 MARCHF7 OR5V1 ATXN2 HLA-B CD80 GSTP1 ACTB IL25 CUL9 EDN1 CIITA KRT20 GLB1 ALK ARHGEF5 GSTM1
TNNI3 IFNA2 FGFR1 CXCL16 PTH MCAM AGTR1 IL7R GZMB CX3CR1 SAA1 POLG2 CCR2 PTPN23 CXCL9 FOXP3 HLA-DRB3 SNCA EGR1 RTN1 MMP12 IL4R ICOS PARP9 FGF2
IL1A MMP7 NR3C1 CCL18 NOD2 IL9 RECK SMAD3 FOLH1 APOM XIAP BMPR2 ACKR4 ANXA1 F2R HSPA1A NDC80 CRP SEMA4A TLR2 IRF4 CCL3 CX3CL1 TNFRSF11B EPHA2
ANP32B ADA MS4A1 FGF13 AQP4 FOS NT5C3A HIF1A HLA-C VIM HLA-G CCL2 C10orf67 KDR AGT GLI1 STAT1 IL4I1 OTUD1 ANXA2 S100A8 HLA-DPA1 IL11 TCL1B ABCG1
HLA-DQA2 INTS4 CXCR3 TRH VTCN1 CHI3L1 CXCR4 IL1RN RPL17-C18orf32 SOCS1 IL5 HMGB1 PLB1 SLC27A5 CD14 NOCT ORM1 ATP8A2 AGTR2 IL10 TLR10 HGF TERF1 COL1A2 SEC16A
SEC14L2 MYDGF NUP214 MRC1 HLA-DOA CD24 BBS2 BRAF HSPA1B F13A1 CD69 CCR7 CCL13 HP VDR CYBB CCL22 FCGR2C YWHAZ HSPA1L MST1 NXF1 SAT1 CD68 CCL1
TIMP2 CMA1 TGFB1 SELE IL18R1 OPN1MW2 ITGAE POSTN MMP9 SGSM3 GSTT1 HLA-DRB1 IFNA10 ANXA11 TACR1 PHGDH HLA-DOB TLR3 CCL5 EPHX2 AGER HAVCR1 P4HB FCGR2A MAP2K7
HLA-A CXCL8 PTHLH TMEM131 HLA-DQB1 PSMB2 MYD88 PIK3R3 IFNG HAVCR2 ZFYVE9 IRF5 SLC11A1 CR1 SLC44A4 CDKN1A LPA CYP21A2 OR12D3 CHIT1 RPL17 CSF1 IL15 TYK2 ACE
NUCLEOLIN OBSCN ADAMDEC1 PDCD1 IL31 SOAT1 DPM2 CXCL5 PON1 LYZ CAT MNAT1 TLR6 FCGR3A TAP2 HLA-DQA1 PSMD12 ST8SIA4 PRL NCAM1 DNAH11 TSBP1 LOC101060233 CEL CCL20
PIK3CD IL2 MIP RTN4 IL4 HLA-DPB1 CXCL11 PIK3CB ADAM9 CXCL10 IL17A FLNB IL13 RIPK2 RPL32 IL2RA CSF2 S100A9 SCGB1A1 PAM MMP2 CCL8 CCL17 TNFSF13 SPP1
PTGS2 IL19 TNFRSF8 RBM45 TNFRSF1A GTF2H4 MMP1 KNL1 FAM117B TGFB2 BTNL2 C1orf141 STAT4 SOD2 HLA-DMA TNFRSF1B PSMB8 TLR1 IL1B COL3A1 IGF1 APEH LMOD1 KIR2DL1 BAG3
TCL1A GREM1 COL1A1 TSLP IL18 TNFSF13B B2M TGFB3 ERG PPARGC1A MUC1 MUC5B TSC2 TNC ALB IL23R LTA TNFRSF25 BCL2 TLR9 MBL2 CD40 FLG IL9R GNAO1
IL33 CCL15 CYP27B1 ACE2 VEGFA CCR5 APOA1 SMUG1 CCL19 WNT3 FCGR3B GC TNF CD163 FSCN1 MEFV FABP4 XAF1 TLR7 ICOSLG MMP14 ACTN4 NCOA3 TWIST1 FAS
MIF PSMB9 RREB1 CD200R1 PIK3CA CD86 IFNA1 PDGFA MANBA LGALS1 CFTR TAP1 NOD1 HLA-DRB4 KALRN ATF6B CCL16 LCN2 DDX41 SPECC1 CD3G ING4 IL7 FLT1 FCGR1A
GPR162 FCGR2B STAT3 PLA2G1B HFE HNRNPD BDNF NOTCH4 VARS1 USO1 IFNA13 ITGAM IL17RA TAC1 HLA-DQB2 WHR1 CDH4 OPN1MW GLRX SP140 CTNNB1 PIK3CG TIMELESS PPARG MPP1
CD274 C6orf15 SAA2 ZSCAN12 MT-CO2

Gene set: Sarcoidosis
A hypersensitivity reaction type IV disease characterized by the growth of collections of inflammatory cells (granulomas) in multiple organs. (Human Disease Ontology, DOID_11335)
Link: https://www.disgenet.org/browser/0/1/0/C0036202
